microRNA set: RP1-283K11.2
Species: Homo sapiens
Database: miEAA, NPInter mature

microRNAs (2):
- hsa-miR-1197
- hsa-miR-323a-3p
